Organism: Mus musculus
Source: MSigDB 2026.2.Mm, GO biological process

Members (63):
- Pink1 (PTEN induced putative kinase 1)
- Sqstm1 (sequestosome 1)
- Cav3 (caveolin 3)
- Pik3cb (phosphatidylinositol-4,5-bisphosphate 3-kinase catalytic subunit beta)
- Per2 (period circadian clock 2)
- Sirt5 (sirtuin 5)
- Panx1 (pannexin 1)
- Hk2 (hexokinase 2)
- Mef2c (myocyte enhancer factor 2C)
- Nfe2l2 (nuclear factor, erythroid derived 2, like 2)
- Cav1 (caveolin 1, caveolae protein)
- Abraxas2 (BRISC complex subunit)
- Rest (RE1-silencing transcription factor)
- Mlycd (malonyl-CoA decarboxylase)
- Aqp3 (aquaporin 3)
- Sos1 (SOS Ras/Rac guanine nucleotide exchange factor 1)
- Trp53 (transformation related protein 53)
- Camk2a (calcium/calmodulin-dependent protein kinase II alpha)
- Hspd1 (heat shock protein 1 (chaperonin))
- Kcnj8 (potassium inwardly-rectifying channel, subfamily J, member 8)
- Cib1 (calcium and integrin binding 1)
- Cx3cr1 (C-X3-C motif chemokine receptor 1)
- Slc26a5 (solute carrier family 26, member 5)
- Uchl1 (ubiquitin carboxy-terminal hydrolase L1)
- Popdc1 (popeye domain cAMP effector 1)
- Hyou1 (hypoxia up-regulated 1)
- Bcl2l1 (BCL2-like 1)
- Npr3 (natriuretic peptide receptor 3)
- Nol3 (nucleolar protein 3 (apoptosis repressor with CARD domain))
- Gpr35 (G protein-coupled receptor 35)
- Ptk2b (PTK2 protein tyrosine kinase 2 beta)
- Trem2 (triggering receptor expressed on myeloid cells 2)
- Ndnf (neuron-derived neurotrophic factor)
- Gpr31b (G protein-coupled receptor 31, D17Leh66b region)
- Slc8a2 (solute carrier family 8 (sodium/calcium exchanger), member 2)
- P2rx2 (purinergic receptor P2X, ligand-gated ion channel, 2)
- Nppc (natriuretic peptide type C)
- Eef2 (eukaryotic translation elongation factor 2)
- Csf1 (colony stimulating factor 1 (macrophage))
- Hk1 (hexokinase 1)
- Faim2 (Fas apoptotic inhibitory molecule 2)
- Map2k2 (mitogen-activated protein kinase kinase 2)
- Tigar (Trp53 induced glycolysis regulatory phosphatase)
- Cpeb4 (cytoplasmic polyadenylation element binding protein 4)
- Bcl2 (B cell leukemia/lymphoma 2)
- Panx2 (pannexin 2)
- Mir874 (microRNA 874)
- Ppif (peptidylprolyl isomerase F (cyclophilin F))
- Casr (calcium-sensing receptor)
- Rock2 (Rho-associated coiled-coil containing protein kinase 2)
- Cx3cl1 (C-X3-C motif chemokine ligand 1)
- Prnp (prion protein)
- Myb (Myb proto-oncogene, transcription factor)
- P2rx4 (purinergic receptor P2X, ligand-gated ion channel 4)
- Egr1 (early growth response 1)
- Eef2k (eukaryotic elongation factor-2 kinase)
- Stub1 (STIP1 homology and U-Box containing protein 1)
- Stat3 (signal transducer and activator of transcription 3)
- Csf1r (colony stimulating factor 1 receptor)
- Kcnj11 (potassium inwardly rectifying channel, subfamily J, member 11)
- Casp9 (caspase 9)
- Rcan1 (regulator of calcineurin 1)
- Atp5if1 (ATP synthase inhibitory factor subunit 1)

Gene set: GOBP_RESPONSE_TO_ISCHEMIA
response to ischemia
Exact source: GO:0002931
